# UACAAGG

Organism: Mus musculus
Source: miEAA, miRBase Seed family mature

microRNAs (1):
- mmu-miR-7678-5p
